Activation of BH3-only proteins
Homo sapiens, Harmonizome dataset Reactome Pathways 2024

Link: https://reactome.org/PathwayBrowser/#/R-HSA-114452
Set type: pathway
Association: protein-pathway associations from curated pathways
Measurement: association by literature curation

Genes (30):
- AKT1 (AKT serine/threonine kinase 1)
- AKT2 (AKT serine/threonine kinase 2)
- AKT3 (AKT serine/threonine kinase 3)
- BAD (BCL2 associated agonist of cell death)
- BBC3 (BCL2 binding component 3)
- BCL2 (BCL2 apoptosis regulator)
- BCL2L11 (BCL2 like 11)
- BID (BH3 interacting domain death agonist)
- BMF (Bcl2 modifying factor)
- DYNLL1 (dynein light chain LC8-type 1)
- DYNLL2 (dynein light chain LC8-type 2)
- E2F1 (E2F transcription factor 1)
- MAPK8 (mitogen-activated protein kinase 8)
- PMAIP1 (phorbol-12-myristate-13-acetate-induced protein 1)
- PPP1R13B (protein phosphatase 1 regulatory subunit 13B)
- PPP3CC (protein phosphatase 3 catalytic subunit gamma)
- PPP3R1 (protein phosphatase 3 regulatory subunit B, alpha)
- SFN (stratifin)
- TFDP1 (transcription factor Dp-1)
- TFDP2 (transcription factor Dp-2)
- TP53 (tumor protein p53)
- TP53BP2 (tumor protein p53 binding protein 2)
- TP63 (tumor protein p63)
- TP73 (tumor protein p73)
- YWHAB (tyrosine 3-monooxygenase/tryptophan 5-monooxygenase activation protein beta)
- YWHAE (tyrosine 3-monooxygenase/tryptophan 5-monooxygenase activation protein epsilon)
- YWHAG (tyrosine 3-monooxygenase/tryptophan 5-monooxygenase activation protein gamma)
- YWHAH (tyrosine 3-monooxygenase/tryptophan 5-monooxygenase activation protein eta)
- YWHAQ (tyrosine 3-monooxygenase/tryptophan 5-monooxygenase activation protein theta)
- YWHAZ (tyrosine 3-monooxygenase/tryptophan 5-monooxygenase activation protein zeta)
